Organism: Dictyostelium discoideum
Source: Gene Ontology annotations
Aspect: biological process
Evidence codes: IEA electronic annotation

Genes annotated directly (3):
- ctps (CTP synthase): involved in, IEA
- pyrK (UMP-CMP kinase): involved in, IEA
- pyr56 (UMP synthase): involved in, IEA

Further genes annotated to more specific terms (16):
- dtymk (dTMP kinase)
- thyB (calmodulin-binding protein)
- ndkC-2 (NDP kinase)
- thyA (thymidylate synthase)
- ndkM (NDP kinase)
- udkB (uridine kinase)
- ndkC-1 (NDP kinase)
- uprt (uracil phosphoribosyltransferase)
- pyr1-3 (aspartate carbamoyltransferase)
- pyr4 (dihydroorotate dehydrogenase)
- udkD (adenylate cyclase domain-containing protein)
- DDB_G0268194 (dCTP deaminase)
- udkC (adenylate cyclase domain-containing protein)
- udkA (uridine kinase)
- dut (dUTP diphosphatase)
- DDB_G0293580 (dCTP deaminase)

GO term: pyrimidine nucleotide biosynthetic process
The chemical reactions and pathways resulting in the formation of a pyrimidine nucleotide, a compound consisting of nucleoside (a pyrimidine base linked to a deoxyribose or ribose sugar) esterified with a phosphate group at either the 3' or 5'-hydroxyl group of the sugar.
Identifier: GO:0006221
Synonyms: pyrimidine nucleotide anabolism; pyrimidine nucleotide biosynthesis; pyrimidine nucleotide formation; pyrimidine nucleotide synthesis
Parent terms: is a pyrimidine nucleotide metabolic process; is a nucleotide biosynthetic process; is a pyrimidine-containing compound biosynthetic process
Child terms with annotated genes: pyrimidine ribonucleotide biosynthetic process (13); pyrimidine deoxyribonucleotide biosynthetic process (6); pyrimidine nucleotide salvage (6)
